# PMC4636410-peerj-03-1284-s001.doc-0-Up-Regulated Genes

Organism: Homo sapiens
Source: Enrichr library Rummagene signatures
Set type: gene sets mined from supplementary tables of open-access papers
Resource: https://rummagene.com/

Labelled up (14):
- ADORA2B (adenosine A2b receptor)
- CEP152 (centrosomal protein 152)
- CHRNE (cholinergic receptor nicotinic epsilon subunit)
- CYP2C18 (cytochrome P450 family 2 subfamily C member 18)
- CYP2C19 (cytochrome P450 family 2 subfamily C member 19)
- CYP2C9 (cytochrome P450 family 2 subfamily C member 9)
- EGR2 (early growth response 2)
- HYAL1 (hyaluronidase 1)
- ITGB1 (integrin subunit beta 1)
- POU2F2 (POU class 2 homeobox 2)
- RFC4 (replication factor C subunit 4)
- SLC9A7 (solute carrier family 9 member A7)
- TUBB4A (tubulin beta 4A class IVa)
- XPNPEP2 (X-prolyl aminopeptidase 2)

Study: PMC4636410
